NOL3 (Homo sapiens): relations recorded in curated interaction databases

NOL3 interacts with AASDHPPT (BioGRID) [PMID 22863883]; ADAT2 (BIND) [PMID 15383280]; APEX1 (BioGRID) [PMID 28986522]; BAX (BIND/HPRD) [PMID 15383280]; BBC3 (BioGRID) [PMID 25457551]; CASP2 (BioGRID/HPRD) [PMID 9560245]; CASP8 (BIND/IntAct/BioGRID/HPRD) [PMID 9560245, 15383280, 18245485, 25457551]; CSNK2A1 (HPRD) [PMID 12191471]; CTSD (BIND) [PMID 15383280]; DAXX (BioGRID) [PMID 27488634]; EHD1 (BioGRID) [PMID 22863883]; EHD4 (BioGRID) [PMID 22863883]; ETNK2 (IntAct/BioGRID/HPRD) [PMID 16189514]; FADD (BIND/HPRD) [PMID 15383280]; FAS (BIND) [PMID 15383280]; FKBP9 (BioGRID) [PMID 22863883]; GNPDA2 (BioGRID) [PMID 22863883]; GTF3C4 (BioGRID) [PMID 22863883]; H2AZ1 (BioGRID) [PMID 22863883]; HNRNPH1 (BioGRID) [PMID 26760575]; IPO9 (BioGRID) [PMID 22863883]; NAPRT (BioGRID) [PMID 22863883]; NIF3L1 (IntAct/BioGRID) [PMID 16189514]; NUBP1 (BioGRID) [PMID 22863883]; PACSIN3 (IntAct/BioGRID) [PMID 17353931].
NOL3 interacts with PDCD10 (BioGRID) [PMID 22863883]; PGRMC2 (HPRD) [PMID 16189514]; PNKP (IntAct/BioGRID) [PMID 17353931]; POT1 (IntAct/BioGRID) [PMID 21044950]; PSMG1 (BioGRID) [PMID 22863883]; RAMP2 (HPRD) [PMID 10644725]; SIRPA (IntAct/BioGRID/HPRD) [PMID 16189514, 32296183]; SPRED1 (IntAct) [PMID 32814053]; SRSF9 (BioGRID/HPRD) [PMID 10196175]; STK39 (BioGRID) [PMID 22863883]; TERF1 (IntAct/BioGRID) [PMID 21044950]; TERF2IP (IntAct/BioGRID) [PMID 21044950]; TINF2 (IntAct/BioGRID) [PMID 21044950]; TP53 (IntAct/DIP) [PMID 18087040]; TRAF6 (BioGRID) [PMID 32816906]; TRIM67 (BioGRID) [PMID 36215168]; UBA6 (BioGRID) [PMID 22863883]; UBQLN2 (IntAct/BioGRID) [PMID 32296183]; VASP (IntAct/BioGRID/HPRD) [PMID 16189514]; XPNPEP1 (BioGRID) [PMID 22863883].